Set: positive regulation of response to cytokine stimulus
Species: Homo sapiens
Database: Harmonizome dataset GO Biological Process Annotations
Description: Any process that increases the rate, frequency, or extent of a response to cytokine stimulus. (Gene Ontology, GO_0060760)
Link: http://amigo.geneontology.org/amigo/term/GO:0060760
Set type: biological process
Association: gene-biological process associations from curated gene annotations
Measurement: association by literature curation

Genes (25):
- CD74 (CD74 molecule)
- WNT5A (Wnt family member 5A)
- HPX (hemopexin)
- MAVS (mitochondrial antiviral signaling protein)
- TAF9 (TATA-box binding protein associated factor 9)
- FADD (Fas associated via death domain)
- ZBP1 (Z-DNA binding protein 1)
- AGPAT2 (1-acylglycerol-3-phosphate O-acyltransferase 2)
- RIPK2 (receptor interacting serine/threonine kinase 2)
- TXK (TXK tyrosine kinase)
- IRF7 (interferon regulatory factor 7)
- MED1 (mediator complex subunit 1)
- PAFAH1B1 (platelet activating factor acetylhydrolase 1b regulatory subunit 1)
- HIF1A (hypoxia inducible factor 1 subunit alpha)
- PRKN (parkin RBR E3 ubiquitin protein ligase)
- GAS6 (growth arrest specific 6)
- IRF3 (interferon regulatory factor 3)
- AXL (AXL receptor tyrosine kinase)
- EDN1 (endothelin 1)
- NLRC5 (NLR family CARD domain containing 5)
- AGPAT1 (1-acylglycerol-3-phosphate O-acyltransferase 1)
- TREM2 (triggering receptor expressed on myeloid cells 2)
- GFI1 (growth factor independent 1 transcriptional repressor)
- CREBRF (CREB3 regulatory factor)
- LSM14A (LSM14A mRNA processing body assembly factor)
